# NONHSAG010168

Organism: Homo sapiens
Source: miEAA, NPInter mature

microRNAs (3):
- hsa-miR-214-5p
- hsa-miR-346
- hsa-miR-486-3p
